Organism: Homo sapiens
Source: Harmonizome dataset CTD Gene-Disease Associations
Set type: disease
Association: gene-disease associations by manual literature curation
Measurement: association by literature curation

Genes (15):
ATP7A, BDKRB1, AGTR1, AGTR2, NFE2L2, SPP1, HMOX1, ACE, TNF, BDKRB2, SOD1, IER3, TIMP1, NFKBIA, TIMP2

Gene list: Vascular System Injuries
Link: http://ctdbase.org/detail.go?type=disease&acc=MESH:D057772
